Organism: Caenorhabditis elegans
Source: WormEnrichr library GO Biological Process AutoRIF
Set type: genes linked to the term through PubMed papers that mention both

Genes (18):
bli-4, cpi-1, cpi-2, daf-16, gpd-3, hcf-1, igdb-2, ins-1, ins-6, let-23, lin-12, mec-8, mul-1, sel-12, sym-1, sym-2, sym-3, sym-4

Gene list: signal peptide processing (GO:0006465)
